Set: UV induced apoptosis decreased WBPhenotype:0001756
Species: Caenorhabditis elegans
Database: WormEnrichr library Phenotypes WormBase 2018
Set type: genes associated with a phenotype

Genes (9):
Y76B12C.6, xpg-1, tiar-1, rpoa-2, xpc-1, xpd-1, vhl-1, xpb-1, rad-54.L
